Compound: Lenvatinib
Species: Homo sapiens
Database: DSigDB
Evidence: approved drug, PubChem bioassay activity

Targets (1):
- YES1 (YES proto-oncogene 1, Src family tyrosine kinase): Potency 3.4499 uM
